Organism: Homo sapiens
Source: Harmonizome dataset GeneSigDB Published Gene Signatures
Set type: PubMedID
Association: gene-PubMedID associations by PubMedID of publication reporting gene signature
Measurement: association by data aggregation

Genes (28):
ADORA2A, BTG1, BYSL, CEBPD, CSNK1D, CYP1A1, DUSP1, FKBP5, GABPB1, ISG20, KLF9, LDLRAD4, MRPS16, NFIL3, NMT2, NQO2, NUDT18, PFKP, PLAAT4, PPCDC, RNF111, RNF38, SGK1, SLC29A3, SPON2,
SRGN, ZBTB16, ZFP36L2

Gene set: 17218380-Table1
Study: PMID:17218380
Link: http://genesigdb.org/genesigdb/signaturedetail.jsp?signatureId=17218380-Table1
